positive regulation of bone mineralization involved in bone maturation
Mus musculus, Gene Ontology annotations

Any process that activates or increases the frequency, rate or extent of bone mineralization involved in bone maturation.

Identifier: GO:1900159
Synonyms: up regulation of bone mineralization involved in bone maturation; up-regulation of bone mineralization involved in bone maturation; upregulation of bone mineralization involved in bone maturation
Parent terms: is a positive regulation of bone mineralization
Regulates: positively regulates bone mineralization involved in bone maturation
Aspect: biological process
Evidence codes: IEA electronic annotation; IMP mutant phenotype; ISO sequence orthology; ISS sequence or structural similarity

Genes annotated directly (4):
- Actn3 (actinin alpha 3): involved in, IMP PMID:21784188
- Asxl2 (ASXL transcriptional regulator 2): acts upstream of or within, IMP (positively regulates bone mineralization involved in bone maturation) PMID:21490954
- Bmp2 (bone morphogenetic protein 2): involved in, IEA; ISO
- Ltf (lactotransferrin): involved in, ISS
